RHOD GTPase cycle
Homo sapiens, Harmonizome dataset Reactome Pathways 2024

Link: https://reactome.org/PathwayBrowser/#/R-HSA-9013405
Set type: pathway
Association: protein-pathway associations from curated pathways
Measurement: association by literature curation

Genes (53):
MOSPD2, ARHGAP32, ARHGAP17, CPNE8, DIAPH3, ARHGAP26, PIK3R2, CAPZB, ADD3, VAMP3, LBR, ARHGAP21, RACGAP1, ANKFY1, RHOD, TOR1AIP1, ARHGAP1, STBD1, LMAN1, CAV1, PIK3R1, HINT2, ARHGAP12, DIAPH2, ESYT1,
ARHGAP35, LEMD3, LMNB1, TMPO, VAPB, ACTN1, PGRMC2, MCAM, EMD, SLC4A7, FILIP1, VANGL1, GOLGA8R, AKAP12, ARHGAP39, PAK5, STEAP3, PLXNB1, PLXNA1, DEPDC1B, RAB7A, VRK2, DBN1, ARHGAP5, DIAPH1,
WHAMM, PAK6, EFHD2
